Organism: Mus musculus
Source: TFLink, small- and large-scale evidence

Targets (1):
Txnrd2

Transcription factor: Klf9 (Kruppel-like transcription factor 9)
